# MARK4 (microtubule affinity regulating kinase 4)

Organism: Homo sapiens
Source: KEA3, prePPI library
Content: binding partners predicted by PrePPI

Interacting proteins (499):
AAK1, ABL1, ABL2, ACTA1, ACVR1, ACVR1B, AKT1, AKT2, AKT3, ALK, ANK1, ANKK1, ANKRD52, APBA1, APC, APP, ARAF, ARHGEF2, ARRB2, AURKA, AURKC, BAG3, BBS2, BCAR1, BCL3,
BMPR1B, BMPR2, BMX, BRAF, BRCA1, BRD4, BRSK1, BRSK2, BTRC, BUB1B, CAMK1, CAMK1D, CAMK2A, CAMK2D, CAMK2G, CAMKK1, CAMKK2, CAMKV, CAMSAP3, CAPN1, CASK, CAV3, CBX4, CCNB1, CCND1,
CCND2, CCND3, CCNF, CCNG1, CCNP, CDC42, CDC42BPA, CDC42BPB, CDC42BPG, CDK1, CDK10, CDK11A, CDK14, CDK16, CDK18, CDK2, CDK20, CDK4, CDK5, CDK5R1, CDK5R2, CDK9, CDKL2, CDKL3, CHEK2,
CHUK, CILK1, CLASP1, CLASP2, CLCN7, CPAP, CRK, CRTC2, CSK, CSNK1A1, CSNK1D, CSNK1E, CSNK1G2, CSNK2A1, CSNK2A2, CSNK2A3, CTNNB1, CYFIP1, CYFIP2, DAG1, DAPK1, DAPK2, DAPK3, DCLK1, DCLK2,
DCLK3, DCTN2, DLG4, DMPK, DNM2, DOCK7, DVL1, DVL2, DVL3, DYNC1H1, DYNLL1, DYRK1B, DYRK4, EGFR, EIF2AK2, EP300, EPHA1, EPHA2, EPHA4, EPHA8, EPHB2, EPHB4, EPHB6, ERBB3, ERBB4,
ERN1, ERN2, ESPN, ESR1, EZR, FES, FGFR1, FKBP8, FLT1, FYN, GAB1, GAB2, GAK, GRB2, GRK1, GRK2, GRK4, GRK5, GRK6, GRK7, GSK3A, GSK3B, GUCY2F, HDAC3, HDAC4,
HDAC5, HDAC6, HGS, HIPK2, HIPK3, HIPK4, HNRNPK, HPS6, HSF1, HSPA4, HUNK, IDUA, IGF1R, IGSF8, IKBKB, IKBKE, ILK, INPP5D, INPPL1, INSR, INTS1, IRAK1, IRAK2, IRS2, ITK,
JAK1, JAK3, KALRN, KCTD20, KDM4B, KHDRBS3, KIF13A, KIF16B, KIF1A, KIF1B, KIF1C, KIF23, KIF3C, KIF5A, KIF5B, KIF5C, KIT, KLC2, KRT31, KRT40, KSR1, KSR2, LATS1, LATS2, LCK,
LIMK1, LIMK2, LMTK1, LMTK2, LRRK1, LTK, MADD, MAK, MAP1B, MAP1S, MAP2, MAP2K1, MAP2K2, MAP2K3, MAP2K5, MAP2K7, MAP3K1, MAP3K10, MAP3K11, MAP3K12, MAP3K13, MAP3K14, MAP3K19, MAP3K2, MAP3K20,
MAP3K21, MAP3K3, MAP3K4, MAP3K5, MAP3K6, MAP3K7, MAP3K8, MAP3K9, MAP4, MAP4K1, MAP4K2, MAP4K3, MAP4K4, MAP4K5, MAPK1, MAPK10, MAPK11, MAPK12, MAPK13, MAPK14, MAPK15, MAPK3, MAPK4, MAPK6, MAPK7,
MAPK8, MAPK8IP1, MAPK8IP2, MAPK8IP3, MAPK9, MAPKAPK2, MAPKAPK3, MAPKAPK5, MAPRE1, MAPT, MARK1, MARK2, MARK3, MARK4, MAST1, MAST2, MAST3, MAST4, MASTL, MELK, MINK1, MKNK1, MKNK2, MMS19, MOS,
MTCL1, MTCL2, MTUS2, MYBBP1A, MYH10, MYH9, MYLK, MYLK2, MYO18A, MYO3A, MYO3B, NAV1, NCK2, NCKIPSD, NCOR1, NEDD4, NEDD4L, NEFH, NEK10, NEK11, NEK2, NEK3, NEK4, NEK6, NEK7,
NEK8, NEK9, NEURL1, NIM1K, NOTCH1, NOTCH2NLA, NPM1, NRBP1, NRBP2, NRK, NTRK1, NUAK1, NUAK2, OBSCN, ODF2, OFD1, OXSR1, PAK1, PAK2, PAK3, PAK4, PAK5, PAK6, PARD6A, PARD6G,
PDGFRB, PDPK1, PHKG1, PHKG2, PHLDA3, PIK3R2, PIM1, PINK1, PKN1, PKN3, PLK1, PLK3, PLK4, PNCK, PNMA1, PNMA2, PPP1R12C, PPP2CB, PPP2R1A, PPP2R5B, PRAG1, PRKAA1, PRKAA2, PRKACA, PRKACB,
PRKACG, PRKAR1B, PRKAR2A, PRKAR2B, PRKCA, PRKCB, PRKCD, PRKCE, PRKCG, PRKCH, PRKCI, PRKCQ, PRKCZ, PRKD1, PRKD2, PRKD3, PRKG1, PRKG2, PRKX, PRNP, PSKH1, PSKH2, PSRC1, PTBP1, PTK2,
PTK2B, PTK6, PTK7, PTPN11, PXK, RAF1, RASA1, RASGRF1, RELA, RET, RHOA, RHOT2, RIPK1, RIPK2, RIPK3, RNF41, ROCK1, ROCK2, RPS6KA1, RPS6KA2, RPS6KA3, RPS6KA4, RPS6KA5, RPS6KA6, RPS6KB1,
RPS6KB2, RPS6KL1, RPTOR, RSPH4A, RSPH9, RXRA, SBK1, SCYL1, SCYL2, SFN, SH2B2, SHC1, SIK1, SIK2, SIK3, SMAD3, SMARCA4, SNRK, SOCS1, SOCS3, SPAST, SPEG, SPTAN1, SQSTM1, SRC,
SRPK1, SRPK2, SRPK3, STAT1, STAT3, STAT5A, STAT5B, STK11, STK17A, STK24, STK25, STK26, STK3, STK32B, STK32C, STK35, STK36, STK38, STK4, STK40, STMN3, STRADA, SYK, TAOK2, TAOK3,
TEC, TEKT2, TEKT4, TESK1, TGFBR1, TNIK, TNK2, TNKS, TPGS1, TPPP, TPPP3, TRAF2, TRIB1, TRIB2, TRIB3, TRIM28, TRIO, TSC2, TSSK1B, TSSK2, TSSK3, TSSK4, TSSK6, TTK, TTLL3,
TUBA1A, TUBA4A, TUBB, TUBB4A, TUBG1, TUBGCP6, UBE2B, ULK1, ULK2, ULK4, USP21, USP7, USP9X, VAV1, VAV2, WNK2, WNK4, YWHAB, YWHAE, YWHAG, YWHAH, YWHAQ, YWHAZ, ZAP70
